Organism: Homo sapiens
Source: MSigDB 2026.2.Hs, KEGG legacy pathways

Members (76):
- PIP5K1B (phosphatidylinositol-4-phosphate 5-kinase type 1 beta)
- PLCZ1 (phospholipase C zeta 1)
- PI4KA (phosphatidylinositol 4-kinase alpha)
- ITPR1 (inositol 1,4,5-trisphosphate receptor type 1)
- PLCE1 (phospholipase C epsilon 1)
- IPPK (inositol-pentakisphosphate 2-kinase)
- IMPA2 (inositol monophosphatase 2)
- INPP1 (inositol polyphosphate-1-phosphatase)
- PIK3C2A (phosphatidylinositol-4-phosphate 3-kinase catalytic subunit type 2 alpha)
- PIK3CG (phosphatidylinositol-4,5-bisphosphate 3-kinase catalytic subunit gamma)
- CALM1 (calmodulin 1)
- ITPK1 (inositol-tetrakisphosphate 1-kinase)
- PIK3CD (phosphatidylinositol-4,5-bisphosphate 3-kinase catalytic subunit delta)
- CDS1 (CDP-diacylglycerol synthase 1)
- DGKA (diacylglycerol kinase alpha)
- SYNJ2 (synaptojanin 2)
- PIK3CA (phosphatidylinositol-4,5-bisphosphate 3-kinase catalytic subunit alpha)
- CALML3 (calmodulin like 3)
- PIK3R3 (phosphoinositide-3-kinase regulatory subunit 3)
- CALML5 (calmodulin like 5)
- PI4KB (phosphatidylinositol 4-kinase beta)
- PLCB4 (phospholipase C beta 4)
- INPP5K (inositol polyphosphate-5-phosphatase K)
- PIK3R1 (phosphoinositide-3-kinase regulatory subunit 1)
- PRKCB (protein kinase C beta)
- INPP5A (inositol polyphosphate-5-phosphatase A)
- INPP5D (inositol polyphosphate-5-phosphatase D)
- INPP4A (inositol polyphosphate-4-phosphatase type I A)
- INPP5B (inositol polyphosphate-5-phosphatase B)
- DGKG (diacylglycerol kinase gamma)
- PLCB1 (phospholipase C beta 1)
- PIKFYVE (phosphoinositide kinase, FYVE-type zinc finger containing)
- PIK3CB (phosphatidylinositol-4,5-bisphosphate 3-kinase catalytic subunit beta)
- PLCB2 (phospholipase C beta 2)
- CDIPT (CDP-diacylglycerol--inositol 3-phosphatidyltransferase)
- PLCB3 (phospholipase C beta 3)
- PIP5K1A (phosphatidylinositol-4-phosphate 5-kinase type 1 alpha)
- ITPKB (inositol-trisphosphate 3-kinase B)
- INPP4B (inositol polyphosphate-4-phosphatase type II B)
- PIK3R2 (phosphoinositide-3-kinase regulatory subunit 2)
- PIP4K2C (phosphatidylinositol-5-phosphate 4-kinase type 2 gamma)
- ITPKA (inositol-trisphosphate 3-kinase A)
- IMPA1 (inositol monophosphatase 1)
- PIK3C2B (phosphatidylinositol-4-phosphate 3-kinase catalytic subunit type 2 beta)
- DGKZ (diacylglycerol kinase zeta)
- OCRL (OCRL inositol polyphosphate-5-phosphatase)
- PLCD1 (phospholipase C delta 1)
- PIP4K2A (phosphatidylinositol-5-phosphate 4-kinase type 2 alpha)
- DGKB (diacylglycerol kinase beta)
- PLCG2 (phospholipase C gamma 2)
- CALML6 (calmodulin like 6)
- CALM2 (calmodulin 2)
- PIK3C2G (phosphatidylinositol-4-phosphate 3-kinase catalytic subunit type 2 gamma)
- PRKCG (protein kinase C gamma)
- PLCG1 (phospholipase C gamma 1)
- PRKCA (protein kinase C alpha)
- DGKQ (diacylglycerol kinase theta)
- DGKE (diacylglycerol kinase epsilon)
- CALM3 (calmodulin 3)
- CDS2 (CDP-diacylglycerol synthase 2)
- PIP5K1C (phosphatidylinositol-4-phosphate 5-kinase type 1 gamma)
- PLCD3 (phospholipase C delta 3)
- INPP5E (inositol polyphosphate-5-phosphatase E)
- SYNJ1 (synaptojanin 1)
- INPP5J (inositol polyphosphate-5-phosphatase J)
- INPPL1 (inositol polyphosphate phosphatase like 1)
- PLCD4 (phospholipase C delta 4)
- DGKD (diacylglycerol kinase delta)
- ITPR2 (inositol 1,4,5-trisphosphate receptor type 2)
- ITPR3 (inositol 1,4,5-trisphosphate receptor type 3)
- DGKI (diacylglycerol kinase iota)
- PTEN (phosphatase and tensin homolog)
- PIP4K2B (phosphatidylinositol-5-phosphate 4-kinase type 2 beta)
- DGKH (diacylglycerol kinase eta)
- PIK3C3 (phosphatidylinositol 3-kinase catalytic subunit type 3)
- PIK3R5 (phosphoinositide-3-kinase regulatory subunit 5)

Gene list: KEGG_PHOSPHATIDYLINOSITOL_SIGNALING_SYSTEM
Phosphatidylinositol signaling system
Exact source: hsa04070
